tcl1
Homo sapiens, Harmonizome dataset GeneRIF Biological Term Annotations

Set type: biological term
Association: gene-biological term associations from literature-supported statements describing functions of genes
Measurement: association by literature curation

Genes (23):
PTPRO, MIR34B, MIR29B1, CRTC2, MIR16-1, MIR181B1, ETV6, CD38, PRKCQ, TCL1A, ROR1, LGALS1, SP1, LILRA4, MIR181B2, AKT1, MIR34C, BCL2, RBPJ, CD44, BCL6, MIR181A2, IL21R
